Relations of Homo sapiens SH2D4A in MSigDB transcription factor motif sets, through Pathway Commons

SH2D4A has its expression controlled by FOXO1; FOXO3.